# autosomal dominant nonsyndromic deafness 3A

Organism: Homo sapiens
Source: Rat Genome Database disease ontology annotations
Evidence codes: EXP inferred from experiment; IAGP association of genotype and phenotype

An autosomal dominant nonsyndromic deafness that is characterized by prelingual, high frequency hearing loss and has material basis in mutation in the GJB2 gene on chromosome 13q12.

Genes annotated directly (2):
- GJB2 (gap junction protein beta 2): EXP from CTD; IAGP from ClinVar; IAGP from OMIM; 43 more
- GJB4 (gap junction protein beta 4): IAGP from ClinVar PMID:17259707

Identifier: DOID:0110564
Synonyms: autosomal dominant deafness 3A; AUTOSOMAL DOMINANT NONSYNDROMIC HEARING LOSS 3A; DFNA3A
Parent terms: is a autosomal dominant nonsyndromic deafness
